# MP_INCREASED_METHIONINE_LEVEL

Organism: Mus musculus
Source: MSigDB 2026.2.Mm, Mammalian Phenotype Ontology

increase in the amount of methionine, a sulfur-containing, essential amino acid found in peptide linkage in proteins

Members (7):
Cltrn Gnmt Mat1a Tdo2 Slc6a19 Mtr Whamm

Exact source: MP:0030641
